PMC4086428 F3
Homo sapiens, Enrichr library PFOCR Pathways 2023

Study: PMC4086428
Set type: genes read from a pathway figure of a published paper
Resource: https://pfocr.wikipathways.org/

Genes (11):
TP53INP1, ZEB1, PDCD4, TRP53INP1, PTEN, ZEB2, BRAF, SOCS1, RECK, MYD88, RET
